Organism: Rattus norvegicus
Source: Gene Ontology annotations
Aspect: biological process
Evidence codes: ISO sequence orthology

Genes annotated directly (3):
- Usp7 (ubiquitin specific peptidase 7): involved in, ISO
- Csnk2a1 (casein kinase 2 alpha 1): involved in, ISO
- Csnk2b (casein kinase 2 beta): involved in, ISO

GO term: symbiont-mediated disruption of host cell PML body
The process in which an organism effects a change that impairs the structure or function of the host PML body. A PML body is a nuclear body that reacts against SP100 auto-antibodies (PML = promyelocytic leukemia). The host is defined as the larger of the organisms involved in a symbiotic interaction.
Identifier: GO:0075342
Synonyms: catabolism by symbiont of host cell PML body; degradation by symbiont of host cell PML body; disassembly by symbiont of host cell PML body; disassembly by symbiont of host cell PML body during symbiotic interaction; disassembly by symbiont of host cell PML NB; disassembly by symbiont of host cell PML nuclear body
Parent terms: is a symbiont-mediated disruption of host cellular anatomical structure
